# protein localization to non-motile cilium (GO:0097499)

Organism: Caenorhabditis elegans
Source: WormEnrichr library Coexpression Predicted GO Biological Process 2018
Set type: genes predicted for the term from their co-expression with genes already linked to it

Genes (200):
aat-3, abch-1, abcx-1, acr-14, acr-2, aex-3, aptf-1, aqp-4, arl-3, ast-1, atgp-1, B0198.3, B0205.4, bbs-1, bbs-2, bbs-8, bro-1, bug-1, bus-17, bus-18, C56G2.4, calf-1, cav-2, cdh-3, cdkl-1,
ceh-22, ceh-24, ceh-28, ceh-31, ceh-34, ceh-6, ces-1, cgef-1, che-11, che-12, che-13, che-2, che-3, cka-2, clhm-1, cmk-1, cpna-5, cup-4, daf-10, daf-19, dep-1, dhhc-11, dma-1, dyf-1, dyf-18,
dyf-6, egl-1, egl-30, egl-38, egl-46, ehn-3, ets-5, exc-5, exc-7, F10E7.9, F26E4.3, F47G4.4, F48F7.3, F57B9.1, fax-1, fmi-1, galt-1, gcy-22, gcy-32, gcy-33, gcy-36, gcy-8, glc-3, glr-1, glr-8,
gpa-7, hch-1, his-41, hlb-1, hlh-13, hlh-15, hlh-34, hlh-6, hst-3.2, ift-139, ift-20, ift-74, ifta-2, ikb-1, inpp-1, jac-1, jbts-14, jkk-1, jnk-1, kin-29, lad-2, ldb-1, lgc-20, lgc-23, lgc-25,
lgc-26, lgc-27, lgc-28, lgc-39, lgc-4, lim-4, lim-7, lin-11, lin-28, lin-31, lin-44, lpr-1, lpr-4, lpr-6, lrch-1, mab-21, mab-9, madd-4, magi-1, mapk-15, marc-5, mcp-1, mdl-1, mec-3, mec-7,
mig-1, mig-17, mks-2, mks-3, mks-5, mks-6, mksr-1, mksr-2, mls-1, mps-2, nab-1, nipi-4, nmgp-1, nphp-1, osm-1, osm-12, osm-5, osm-6, pag-3, plx-2, ptp-3, qui-1, R07B7.9, rab-28, rbf-1,
rgs-3, rhgf-2, ric-19, rrc-1, sad-1, sfrp-1, sgn-1, slo-1, sol-1, sup-9, syd-1, syg-1, T09F5.1, tba-6, tbc-18, tbx-2, tmem-218, tmem-231, ttx-1, twf-2, twk-11, twk-35, tyra-3, unc-115, unc-14,
unc-16, unc-18, unc-2, unc-3, unc-30, unc-36, unc-38, unc-4, unc-42, unc-53, unc-69, unc-73, unc-79, unc-86, unc-98, vab-3, vps-25, W09D10.5, xbx-1, Y38C1AB.1, Y57G11C.22, Y71F9AR.2, zag-1, zfh-2, ZK792.7
